Organism: Homo sapiens
Source: DisGeNET, all sources
Class: Anatomical Abnormality

Score below 0.1, mostly text-mined (36):
- TBX5 (T-box transcription factor 5)
- TWIST1 (twist family bHLH transcription factor 1)
- FGFR2 (fibroblast growth factor receptor 2)
- HOXD13 (homeobox D13)
- PAX3 (paired box 3)
- HAND2 (heart and neural crest derivatives expressed 2)
- LMBR1 (limb development membrane protein 1)
- CYP3A4 (cytochrome P450 family 3 subfamily A member 4)
- DLX1 (distal-less homeobox 1)
- DLX2 (distal-less homeobox 2)
- DMD (dystrophin)
- GJA1 (gap junction protein alpha 1)
- HOXA13 (homeobox A13)
- HOXD@ (homeobox D cluster)
- ITGA6 (integrin subunit alpha 6)
- L1CAM (L1 cell adhesion molecule)
- LRP6 (LDL receptor related protein 6)
- LRP5 (LDL receptor related protein 5)
- PRDX1 (peroxiredoxin 1)
- PRRX1 (paired related homeobox 1)
- MASP1 (MBL associated serine protease 1)
- TEF (TEF transcription factor, PAR bZIP family member)
- TPM2 (tropomyosin 2)
- BEST1 (bestrophin 1)
- SEM1 (SEM1 26S proteasome subunit)
- FGF23 (fibroblast growth factor 23)
- SLC25A12 (solute carrier family 25 member 12)
- TP63 (tumor protein p63)
- RECQL4 (RecQ like helicase 4)
- GREM1 (gremlin 1, DAN family BMP antagonist)
- FLVCR1 (FLVCR choline and heme transporter 1)
- RIPK4 (receptor interacting serine/threonine kinase 4)
- SALL4 (spalt like transcription factor 4)
- DCAF17 (DDB1 and CUL4 associated factor 17)
- RIMS4 (regulating synaptic membrane exocytosis 4)
- RRDX (Radial ray deficiency)

Disease: Deformity of limb
UMLS: C0239337
